Compound: Kinome_423
Species: Homo sapiens
Database: DSigDB
Evidence: kinase inhibitor profiling, Roche panel

Targets (7):
- CSF1R (colony stimulating factor 1 receptor): Ki 10.0 nM
- FLT3 (fms related receptor tyrosine kinase 3): Ki 7.94328 nM
- FLT4 (fms related receptor tyrosine kinase 4): Ki 3.98107 nM
- MAP4K5 (mitogen-activated protein kinase kinase kinase kinase 5): Ki 7.94328 nM
- AXL (AXL receptor tyrosine kinase): Ki 6.30957 nM
- KDR (kinase insert domain receptor): Ki 10.0 nM
- FLT1 (fms related receptor tyrosine kinase 1): Ki 0.794328 nM
